Organism: Mus musculus
Source: Enrichr library MGI Mammalian Phenotype Level 4 2024
Set type: genes associated with a phenotype
Resource: http://www.informatics.jax.org/

Genes (14):
- Atp7a (ATPase, copper transporting, alpha polypeptide)
- Dmd (dystrophin, muscular dystrophy)
- Fkrp (fukutin related protein)
- Gas7 (growth arrest specific 7)
- Mstn (myostatin)
- Myf5 (myogenic factor 5)
- Myoz1 (myozenin 1)
- Obscn (obscurin, cytoskeletal calmodulin and titin-interacting RhoGEF)
- Pabpn1 (poly(A) binding protein, nuclear 1)
- Pla2g4a (phospholipase A2, group IVA (cytosolic, calcium-dependent))
- Ppp3ca (protein phosphatase 3, catalytic subunit, alpha isoform)
- Stac3 (SH3 and cysteine rich domain 3)
- Synm (synemin, intermediate filament protein)
- Tnnt1 (troponin T1, skeletal, slow)

Set: Increased Skeletal Muscle Fiber Diameter MP:0009401
